Organism: Homo sapiens
Source: Harmonizome dataset GO Biological Process Annotations 2015
Set type: biological process

Genes (9):
AICDA, APOBEC1, APOBEC2, APOBEC3C, APOBEC3F, APOBEC3G, APOBEC3H, CDA, ENTPD4

Set: pyrimidine ribonucleoside catabolic process
The chemical reactions and pathways resulting in the breakdown of any ribonucleoside, a nucleoside in which a pyrimidine base is linked to a ribose (beta-D-ribofuranose) molecule. (Gene Ontology, GO_0046133)
Link: http://amigo.geneontology.org/amigo/term/GO:0046133
